Disease: Electric Burns
Species: Homo sapiens
Database: Rat Genome Database disease ontology annotations
Description: Burns produced by contact with electric current or from a sudden discharge of electricity.
Identifier: DOID:9006439
Synonyms: Electric Burn
Parent terms: is a Electric Injuries; is a Burns
Evidence codes: ISO sequence orthology

Genes annotated directly (5):
- XPC (XPC complex subunit, DNA damage recognition and repair factor): treatment, ISO PMID:24930134
- PPBP (pro-platelet basic protein): ISO PMID:29275615
- IRF5 (interferon regulatory factor 5): treatment, ISO PMID:28620671
- PF4 (platelet factor 4): ISO PMID:29275615
- SELL (selectin L): ISO PMID:21641115
